Organism: Caenorhabditis elegans
Source: WormCat

Genes (35):
dpy-1, cutl-1, cutl-3, cutl-9, cut-3, cutl-19, cutl-20, cutl-26, cutl-4, cutl-14, cut-4, cut-6, cutl-16, cutl-10, cutl-22, cutl-29, cutl-18, cutl-8, cutl-15, cut-1, cutl-28, cutl-13, cutl-25, cutl-12, cutl-7,
cutl-17, cutl-27, cutl-11, cutl-5, cutl-6, cutl-21, cut-5, cutl-24, cutl-2, cut-2

Category: Extracellular material: cuticlin
